Organism: Sus scrofa
Source: singleCellBase
Tissue: Kidney

Markers, PMID 30948627 (1):
C1QC

Cell type: Macrophages, Kidney
Subtypes: Resident macrophage
Papers: Single-Cell RNA Sequencing Identifies Candidate Renal Resident Macrophage Gene Expression Signatures across Species
